hypoxanthine oxidase activity
Macaca mulatta, Gene Ontology annotations

Catalysis of the reaction: hypoxanthine + H2O + O2 = xanthine + H2O2.

Identifier: GO:0070675
Parent terms: is a oxidoreductase activity, acting on CH or CH2 groups, oxygen as acceptor
Aspect: molecular function
Evidence codes: IEA electronic annotation

Genes annotated directly (1):
- XDH (xanthine dehydrogenase): enables, IEA
